Transcription factor: NFE2L3 (NFE2 like bZIP transcription factor 3)
Species: Homo sapiens
Database: ChEA3 tissue library, cervix
Content: genes co-expressed with the factor in samples of this tissue

Co-expressed genes (300):
TRA2B, PSMD10P1, VMP1, RP11-253M7.3, RP11-288K12.1, PANK2, RP11-632K20.7, ZNF562, ZNF471, ERVW-1, UBE2V2P4, RP1-224A6.8, CFAP69, MCL1, GADL1, RANBP17, ATP10B, ATG12P2, OPHN1, AKR7A2P1, AGO3, KNOP1P2, WHAMMP2, TRAPPC3L, KCTD4,
MARK2P8, INTU, SLC20A1, VPS13B, AC010240.2, SPG11, ATF3, RP1-315G1.1, TPST2P1, GSTM3P2, UNC80, MTO1, SNX5, TMEM182, PCDHA4, AC017081.1, AC017081.3, GOLGA8J, THADA, ORC4, EIF5P2, FGF13, SPATA31G1, SMG1P3, AVL9,
SFRP5, SLFNL1, SMG1P2, MED17, CCDC122, SZT2, CCDC169, SMG1P4, POU5F1P4, TIGD1, SMAD2, RP11-22B10.3, CTD-2522E6.4, SCAI, PRMT1P1, CHP2, TAS2R18P, NRDE2, YAF2, SECISBP2, URB1, RBM39, ANKLE2, RYKP1, ADAM32,
HERC4, APOL4, RP11-176H8.1, PHLDB2, SMG1P1, TAS2R30, FAM228B, NXNL2, NABP1, WHAMMP3, CYB5R5, DUTP2, KNDC1, PCF11, WEE1, DDX18P1, SRSF10, RP11-767L7.1, POLQ, ZCCHC8, SMG1, CHRFAM7A, GOLGA8N, ESYT3, RP11-378G13.2,
RP11-30L15.4, RALGAPA1, TANC2, RP11-39E3.5, ZC3H11D, AC016549.1, ARID2, AC018463.4, NR4A1, CLASP2, AC005042.2, VPS13D, RIF1, DUSP5, GOSR1, POC1B, CLN5, MMS22L, SREK1, LRRC41, ARID1B, PCNX1, NANOGP1, MCM8, SLC38A2,
RP11-453N18.1, RP11-75A9.3, CCNT2, SFXN2, RPAP2, TMC2, POTEI, GPR179, AP000563.2, ACSM2A, ORC6, ZNF814, CHRNA7, HELLS, RP11-295B17.6, POU5F2, LDHAL6CP, NDUFB4P2, RP11-452G18.1, SHC4, RP11-180P8.4, TAS2R19, RPL7P21, RP11-680L20.1, HNRNPMP1,
CFLAR, ANGPTL7, NOPCHAP1, CCDC14, TANC1, C12orf76, GEN1, PMS1, RP11-556O9.4, RP11-2H8.4, B4GALNT2, SAMD11P1, FRK, TAS2R31, SLC25A16, CDC42P1, ENOSF1, MYO19, CHD2, TYRO3P, RP11-365D9.1, UGGT2, HERC2P9, PDE10A, TOGARAM2,
GAPDHP51, METTL8, AC007679.4, DDX18P5, KNTC1, POLR2J2, ABI2, MAP3K15, RP11-173G21.1, NF1, RP11-562A8.1, RP11-20L24.1, HSPD1P11, POU5F1P5, KDM5A, NAV2, RPL12P31, ZDBF2, RP11-343C2.10, TMEM45A, WTIP, TMEM192, C2CD3, AC012513.4, MDM4,
RP11-1174L13.2, UBR1, ALMS1, RP11-475E11.2, AGO2, ZBED6, DELEC1, EIF4A1P8, VPS26BP1, RP11-124L9.1, ARHGAP11B, TIMM23B, ERVFRD-1, RABL2B, KIR3DX1, NHS, GDAP2, HIF1AN, INTS6, HUNK, LRRC37A4P, FANCB, LDLR, SMG1P7, ATR,
WDR27, TBC1D8, OR55B1P, BLOC1S6, HERC2P3, AP004289.1, YY1P1, SNX18P25, EFHC1, S100PBP, RP5-979D14.1, MON2, SULT1B1, CCDC144A, RP11-397P13.6, TNPO1P1, SRGAP1, NCOA7, CTD-2540L5.9, KRT8P39, STK33, FRMD5, HTRA4, ATG7, NFX1,
RP11-974F13.5, FAM241A, RP11-807E13.3, HECTD4, SCHIP1, TAS2R15P, CEP68, AFG2A, RGPD5, MTHFD1P1, MDN1, TBC1D31, GOLGA8R, NBEAL1, NEB, ANKRD18A, ZBTB37, DNAJC10, SRSF6, PHB1P12, RPS16P5, ALG11, MLH3, TUBB4BP2, RP11-342F17.1,
PPP1R26P1, XRRA1, URB2, GNL3L, CES3, TOP3A, MGA, RBM22P4, RP11-39E3.4, RP11-508N12.3, POMK, PCCA, NCBP3, RUFY2, CEMIP2, SLC22A15, GPR135, RP11-497H16.5, VIL1, CENPP, ZNF780A, CPLANE1, RP11-592P9.3, MORC4, CYB5R4
